TSPAN2 (Homo sapiens): relations recorded in MSigDB transcription factor motif sets

TSPAN2 has its expression controlled by FOXO4; GTF2A1; GTF2A2; GTF3A; HNF1A; IRF8; LEF1; LMO2; MAZ; PAX8; POU6F1; SOX9; SRF; TCF3; TCF4; ZEB1.